Organism: Homo sapiens
Source: Enrichr library lncHUB lncRNA Co-Expression
Set type: genes whose expression correlates most with the named gene across public RNA-seq samples
Resource: https://amp.pharm.mssm.edu/lnchub/

Genes (100):
- FAIM2 (Fas apoptotic inhibitory molecule 2)
- TMEM59L (transmembrane protein 59 like)
- TCEAL2 (transcription elongation factor A like 2)
- AP3B2 (adaptor related protein complex 3 subunit beta 2)
- ARHGDIG (Rho GDP dissociation inhibitor gamma)
- YPEL4 (yippee like 4)
- DUSP26 (dual specificity phosphatase 26)
- UNC13A (unc-13 homolog A)
- DISP2 (dispatched RND transporter family member 2)
- MAPK8IP1 (mitogen-activated protein kinase 8 interacting protein 1)
- RAB39B (RAB39B, member RAS oncogene family)
- TLCD3B (TLC domain containing 3B)
- DPP6 (dipeptidyl peptidase like 6)
- RUNDC3A (RUN domain containing 3A)
- ST8SIA3 (ST8 alpha-N-acetyl-neuraminide alpha-2,8-sialyltransferase 3)
- ATL1 (atlastin GTPase 1)
- KCNQ2 (potassium voltage-gated channel subfamily Q member 2)
- B4GAT1 (beta-1,4-glucuronyltransferase 1)
- SERP2 (stress associated endoplasmic reticulum protein family member 2)
- RAMP1 (receptor activity modifying protein 1)
- PTPRN2 (protein tyrosine phosphatase receptor type N2)
- NAP1L3 (nucleosome assembly protein 1 like 3)
- PSD (pleckstrin and Sec7 domain containing)
- SLC45A1 (solute carrier family 45 member 1)
- BRSK2 (BR serine/threonine kinase 2)
- JAKMIP1 (janus kinase and microtubule interacting protein 1)
- ACTL6B (actin like 6B)
- DLG4 (discs large MAGUK scaffold protein 4)
- GPR162 (G protein-coupled receptor 162)
- SMIM45 (small integral membrane protein 45)
- CELF3 (CUGBP Elav-like family member 3)
- REEP2 (receptor accessory protein 2)
- TMEM198 (transmembrane protein 198)
- DDX25 (DEAD-box helicase 25)
- SYP (synaptophysin)
- BEX1 (brain expressed X-linked 1)
- FBLL1 (fibrillarin like rRNA 2'-O-methyltransferase 1)
- PHF21B (PHD finger protein 21B)
- MAP6 (microtubule associated protein 6)
- GNG4 (G protein subunit gamma 4)
- SCAMP5 (secretory carrier membrane protein 5)
- FAM171B (family with sequence similarity 171 member B)
- ATP6V0E2 (ATPase H+ transporting V0 subunit e2)
- CNIH2 (cornichon family AMPA receptor auxiliary protein 2)
- MAPRE3 (microtubule associated protein RP/EB family member 3)
- GABARAPL2 (GABA type A receptor associated protein like 2)
- KIF5C (kinesin family member 5C)
- CEND1 (cell cycle exit and neuronal differentiation 1)
- CELF4 (CUGBP Elav-like family member 4)
- JPH4 (junctophilin 4)
- SNRPN (small nuclear ribonucleoprotein polypeptide N)
- VAMP2 (vesicle associated membrane protein 2)
- PIANP (PILR alpha associated neural protein)
- ADGRA1 (adhesion G protein-coupled receptor A1)
- LRRC4B (leucine rich repeat containing 4B)
- BRSK1 (BR serine/threonine kinase 1)
- PARD6A (par-6 family cell polarity regulator alpha)
- NDRG4 (NDRG family member 4)
- NSG2 (neuronal vesicle trafficking associated 2)
- NALF1 (NALCN channel auxiliary factor 1)
- MAPK8IP2 (mitogen-activated protein kinase 8 interacting protein 2)
- TSPYL4 (TSPY like 4)
- GNAO1 (G protein subunit alpha o1)
- TCEAL6 (transcription elongation factor A like 6)
- MAST1 (microtubule associated serine/threonine kinase 1)
- DMRTC1 (DMRT like family C1)
- NPDC1 (neural proliferation, differentiation and control 1)
- CAMK2B (calcium/calmodulin dependent protein kinase II beta)
- DMRTC1B (DMRT like family C1B)
- CDK5R2 (cyclin dependent kinase 5 regulatory subunit 2)
- NYAP1 (neuronal tyrosine phosphorylated phosphoinositide-3-kinase adaptor 1)
- NAP1L5 (nucleosome assembly protein 1 like 5)
- SNAP91 (synaptosome associated protein 91)
- BSCL2 (BSCL2 lipid droplet biogenesis associated, seipin)
- SCN3B (sodium voltage-gated channel beta subunit 3)
- MPP2 (MAGUK p55 scaffold protein 2)
- TMEM121B (transmembrane protein 121B)
- CHRNB2 (cholinergic receptor nicotinic beta 2 subunit)
- AMER3 (APC membrane recruitment protein 3)
- RIPPLY2 (ripply transcriptional repressor 2)
- APLP1 (amyloid beta precursor like protein 1)
- CAMK2N2 (calcium/calmodulin dependent protein kinase II inhibitor 2)
- SV2A (synaptic vesicle glycoprotein 2A)
- GDI1 (GDP dissociation inhibitor 1)
- APBB1 (amyloid beta precursor protein binding family B member 1)
- ELAVL4 (ELAV like RNA binding protein 4)
- UNC80 (unc-80 subunit of NALCN channel complex)
- KIF1A (kinesin family member 1A)
- RGS11 (regulator of G protein signaling 11)
- TERF2IP (TERF2 interacting protein)
- ACYP2 (acylphosphatase 2)
- B3GAT1 (beta-1,3-glucuronyltransferase 1)
- MORN4 (MORN repeat containing 4)
- SLC22A17 (solute carrier family 22 member 17)
- TAGLN3 (transgelin 3)
- TCEAL7 (transcription elongation factor A like 7)
- ATP1A3 (ATPase Na+/K+ transporting subunit alpha 3)
- TMEM145 (transmembrane protein 145)
- TCEAL5 (transcription elongation factor A like 5)
- NLRP1 (NLR family pyrin domain containing 1)

Set: LINC01664
